ATPase-coupled intramembrane lipid carrier activity
Macaca mulatta, Gene Ontology annotations

Catalysis of the movement of lipids from one membrane leaflet to the other, driven by ATP hydrolysis. This includes flippases and floppases.

Identifier: GO:0140326
Parent terms: is a intramembrane lipid carrier activity; is a ATP-dependent activity
Child terms with annotated genes: flippase activity (13); floppase activity (15)
Aspect: molecular function
Evidence codes: IBA biological aspect of ancestor; IEA electronic annotation

Genes annotated directly (3):
- ABCA1 (ATP binding cassette subfamily A member 1): enables, IEA
- ABCA7 (ATP binding cassette subfamily A member 7): enables, IEA
- ABCB4 (ATP binding cassette subfamily B member 4): enables, IEA

Genes annotated directly: enables, IEA; IBA (8):
- ATP9B (ATPase phospholipid transporting 9B (putative))
- ATP10B (ATPase phospholipid transporting 10B (putative))
- ATP11B (ATPase phospholipid transporting 11B (putative))
- ATP11A (ATPase phospholipid transporting 11A)
- ATP9A (ATPase phospholipid transporting 9A (putative))
- ATP8A1 (ATPase phospholipid transporting 8A1)
- ATP8B4 (ATPase phospholipid transporting 8B4 (putative))
- ATP11C (ATPase phospholipid transporting 11C)

Genes annotated directly: enables, IBA; IEA (7):
- ATP8B3 (ATPase phospholipid transporting 8B3)
- ATP10D (ATPase phospholipid transporting 10D (putative))
- ATP8B2 (ATPase phospholipid transporting 8B2)
- ATP8A2 (ATPase phospholipid transporting 8A2)
- ABCA4 (ATP binding cassette subfamily A member 4)
- ATP8B1 (ATPase phospholipid transporting 8B1)
- ATP10A (ATPase phospholipid transporting 10A (putative))

Further genes annotated to more specific terms (7):
ABCA2, ABCA3, ABCB1, ABCG1, CDC50A, CDC50B, RFT1
